# single strand break repair

Organism: Arabidopsis thaliana
Source: Gene Ontology annotations
Aspect: biological process
Evidence codes: IBA biological aspect of ancestor; IEA electronic annotation; IMP mutant phenotype

The repair of single strand breaks in DNA. Repair of such breaks is mediated by the same enzyme systems as are used in base excision repair.

Genes annotated directly (4):
- ATXRCC1 (BRCT domain-containing DNA repair protein): involved in, IEA
- AT3G14890 (phosphoesterase): involved in, IBA
- LIG1 (DNA ligase 1): involved in, IMP PMID:19558640
- APTX (APRATAXIN-like protein): involved in, IBA

Identifier: GO:0000012
Parent terms: is a DNA repair
